intramolecular phosphotransferase activity
Drosophila melanogaster, Gene Ontology annotations

Catalysis of the transfer of a phosphate group from one position to another within a single molecule.

Identifier: GO:0016868
Synonyms: intramolecular transferase activity, phosphotransferases; phosphomutase activity; phosphotransferase activity, with regeneration of donors, apparently catalyzing intramolecular transfers
Parent terms: is a intramolecular transferase activity
Child terms with annotated genes: bisphosphoglycerate mutase activity (3); phosphoacetylglucosamine mutase activity (1); phosphoglucomutase activity (3); phosphomannomutase activity (1); phosphoglycerate mutase activity (3); phosphopentomutase activity (2)
Aspect: molecular function
Evidence codes: IEA electronic annotation; IKR key residues

Genes annotated directly: enables, IEA (7):
Pgm2a Pgm2b Pgm1 nst CG7059 Pglym87 Pglym78

Shown not to apply (1):
- CG7059 : enables, IKR PMID:39975507

Further genes annotated to more specific terms (1):
- Pmm2 (Phosphomannomutase type 2)
